Organism: Homo sapiens
Source: Rat Genome Database disease ontology annotations
Evidence codes: IAGP association of genotype and phenotype

Genes annotated directly (1):
- DHX30 (DExH-box helicase 30): IAGP from ClinVar; IAGP from OMIM; IAGP from ClinVar PMID:25741868

Disease: neurodevelopmental disorder with variable motor and speech impairment
An autosomal dominant intellectual developmental disorder characterized by delayed psychomotor development and hypotonia apparent from early infancy, resulting in feeding difficulties, ataxic gait or inability to walk, delayed or absent speech development, and impaired intellectual development that has material basis in heterozygous mutation in the DHX30 gene on chromosome 3p21.
Identifier: DOID:0070756
Synonyms: DHX30-RELATED CONDITION; NEDMIAL
Parent terms: is a autosomal dominant intellectual developmental disorder; is a language disorder
